Gene set: T Cell (id:581)
Species: Homo sapiens
Database: Enrichr library HuBMAP ASCT plus B augmented w RNAseq Coexpression
Set type: marker genes of a cell type
Resource: https://hubmapconsortium.github.io/ccf-asct-reporter/

Genes (98):
- CD2 (CD2 molecule)
- CD247 (CD247 molecule)
- CD28 (CD28 molecule)
- CD3D (CD3 delta subunit of T-cell receptor complex)
- CD3E (CD3 epsilon subunit of T-cell receptor complex)
- CD3G (CD3 gamma subunit of T-cell receptor complex)
- CD40LG (CD40 ligand)
- CD48 (CD48 molecule)
- CD5 (CD5 molecule)
- CD6 (CD6 molecule)
- CD8B (CD8 subunit beta)
- CD96 (CD96 molecule)
- CST7 (cystatin F)
- CTLA4 (cytotoxic T-lymphocyte associated protein 4)
- CTSW (cathepsin W)
- FASLG (Fas ligand)
- GIMAP7 (GTPase, IMAP family member 7)
- GNLY (granulysin)
- GPR171 (G protein-coupled receptor 171)
- GPR174 (G protein-coupled receptor 174)
- GRAP2 (GRB2 related adaptor protein 2)
- GZMA (granzyme A)
- GZMB (granzyme B)
- GZMH (granzyme H)
- GZMK (granzyme K)
- GZMM (granzyme M)
- ICOS (inducible T cell costimulator)
- IL2RG (interleukin 2 receptor subunit gamma)
- ITK (IL2 inducible T cell kinase)
- JAML (junction adhesion molecule like)
- KLRB1 (killer cell lectin like receptor B1)
- LCK (LCK proto-oncogene, Src family tyrosine kinase)
- LTB (lymphotoxin beta)
- NCR3 (natural cytotoxicity triggering receptor 3)
- NKG7 (natural killer cell granule protein 7)
- P2RY10 (P2Y receptor family member 10)
- PRF1 (perforin 1)
- PYHIN1 (pyrin and HIN domain family member 1)
- SCML4 (Scm polycomb group protein like 4)
- SH2D1A (SH2 domain containing 1A)
- SIRPG (signal regulatory protein gamma)
- SLA2 (Src like adaptor 2)
- SLAMF6 (SLAM family member 6)
- TBX21 (T-box transcription factor 21)
- THEMIS (thymocyte selection associated)
- TIGIT (T cell immunoreceptor with Ig and ITIM domains)
- TNFSF8 (TNF superfamily member 8)
- TRAC (T cell receptor alpha constant)
- TRAF3IP3 (TRAF3 interacting protein 3)
- TRAT1 (T cell receptor associated transmembrane adaptor 1)
- TRAV12-1 (T cell receptor alpha variable 12-1)
- TRAV12-2 (T cell receptor alpha variable 12-2)
- TRAV12-3 (T cell receptor alpha variable 12-3)
- TRAV13-1 (T cell receptor alpha variable 13-1)
- TRAV13-2 (T cell receptor alpha variable 13-2)
- TRAV14DV4 (T cell receptor alpha variable 14/delta variable 4)
- TRAV16 (T cell receptor alpha variable 16)
- TRAV17 (T cell receptor alpha variable 17)
- TRAV19 (T cell receptor alpha variable 19)
- TRAV2 (T cell receptor alpha variable 2)
- TRAV21 (T cell receptor alpha variable 21)
- TRAV23DV6 (T cell receptor alpha variable 23/delta variable 6)
- TRAV26-1 (T cell receptor alpha variable 26-1)
- TRAV29DV5 (T cell receptor alpha variable 29/delta variable 5)
- TRAV3 (T cell receptor alpha variable 3)
- TRAV4 (T cell receptor alpha variable 4)
- TRAV8-2 (T cell receptor alpha variable 8-2)
- TRAV8-3 (T cell receptor alpha variable 8-3)
- TRAV8-4 (T cell receptor alpha variable 8-4)
- TRAV8-6 (T cell receptor alpha variable 8-6)
- TRAV9-2 (T cell receptor alpha variable 9-2)
- TRBC1 (T cell receptor beta constant 1)
- TRBC2 (T cell receptor beta constant 2)
- TRBV18 (T cell receptor beta variable 18)
- TRBV19 (T cell receptor beta variable 19)
- TRBV2 (T cell receptor beta variable 2)
- TRBV20-1 (T cell receptor beta variable 20-1)
- TRBV27 (T cell receptor beta variable 27)
- TRBV29-1 (T cell receptor beta variable 29-1)
- TRBV3-1 (T cell receptor beta variable 3-1)
- TRBV4-1 (T cell receptor beta variable 4-1)
- TRBV5-1 (T cell receptor beta variable 5-1)
- TRBV5-4 (T cell receptor beta variable 5-4)
- TRBV5-6 (T cell receptor beta variable 5-6)
- TRBV6-1 (T cell receptor beta variable 6-1)
- TRBV6-2 (T cell receptor beta variable 6-2)
- TRBV6-5 (T cell receptor beta variable 6-5)
- TRBV7-2 (T cell receptor beta variable 7-2)
- TRBV7-8 (T cell receptor beta variable 7-8)
- TRBV7-9 (T cell receptor beta variable 7-9)
- TRBV9 (T cell receptor beta variable 9)
- TRDC (T cell receptor delta constant)
- TRDV1 (T cell receptor delta variable 1)
- TRGC2 (T cell receptor gamma constant 2)
- TRGV10 (T cell receptor gamma variable 10 (non-functional))
- UBASH3A (ubiquitin associated and SH3 domain containing A)
- ZAP70 (zeta chain of T cell receptor associated protein kinase 70)
- ZNF831 (zinc finger protein 831)
